microRNA set: QSOX1
Species: Homo sapiens
Database: miEAA, miRTarBase mature

microRNAs (107):
hsa-miR-1825, hsa-miR-6858-5p, hsa-miR-3156-3p, hsa-miR-4695-3p, hsa-miR-1827, hsa-miR-548s, hsa-miR-4784, hsa-miR-3671, hsa-miR-6857-3p, hsa-miR-580-3p, hsa-miR-302c-3p, hsa-miR-4430, hsa-miR-4649-3p, hsa-miR-197-3p, hsa-miR-6893-5p, hsa-miR-301b-3p, hsa-miR-6835-5p, hsa-miR-4435, hsa-miR-6884-5p, hsa-miR-320e, hsa-miR-519d-3p, hsa-miR-7110-5p, hsa-miR-302e, hsa-miR-4689, hsa-miR-6803-5p,
hsa-miR-3975, hsa-miR-3652, hsa-miR-186-3p, hsa-miR-4701-5p, hsa-miR-3135b, hsa-miR-106a-3p, hsa-miR-4768-3p, hsa-miR-607, hsa-let-7e-5p, hsa-miR-122-5p, hsa-miR-6783-3p, hsa-miR-454-3p, hsa-miR-4530, hsa-miR-4301, hsa-miR-302d-3p, hsa-miR-6778-3p, hsa-miR-526b-3p, hsa-miR-93-5p, hsa-miR-7107-5p, hsa-miR-4781-3p, hsa-miR-3150b-3p, hsa-miR-4295, hsa-miR-940, hsa-miR-199b-5p, hsa-miR-6832-5p,
hsa-miR-3174, hsa-miR-301a-3p, hsa-miR-150-5p, hsa-miR-6787-3p, hsa-miR-520a-3p, hsa-miR-372-3p, hsa-miR-3925-3p, hsa-miR-6751-5p, hsa-miR-20a-5p, hsa-miR-646, hsa-miR-4323, hsa-miR-4499, hsa-miR-520h, hsa-miR-485-5p, hsa-miR-130b-3p, hsa-miR-4716-5p, hsa-miR-520g-3p, hsa-miR-1343-3p, hsa-miR-3926, hsa-miR-3159, hsa-miR-2467-5p, hsa-miR-711, hsa-miR-921, hsa-miR-652-3p, hsa-miR-373-3p,
hsa-miR-6842-5p, hsa-miR-6807-5p, hsa-miR-1286, hsa-miR-302a-3p, hsa-miR-8083, hsa-miR-6859-3p, hsa-miR-6808-5p, hsa-miR-130a-3p, hsa-miR-3666, hsa-miR-302b-3p, hsa-miR-873-3p, hsa-miR-20b-5p, hsa-miR-106a-5p, hsa-miR-193b-5p, hsa-miR-588, hsa-miR-520b-3p, hsa-miR-3188, hsa-miR-504-3p, hsa-miR-124-3p, hsa-miR-4634, hsa-miR-6752-5p, hsa-miR-106b-5p, hsa-miR-532-3p, hsa-miR-1234-3p, hsa-miR-520d-3p,
hsa-miR-520c-3p, hsa-miR-4722-5p, hsa-miR-17-5p, hsa-miR-3187-3p, hsa-miR-520e-3p, hsa-miR-6736-3p, hsa-miR-199a-5p
